# ATR

Organism: Homo sapiens
Source: miEAA, NPInter mature

microRNAs (22):
- hsa-miR-1289
- hsa-miR-130a-3p
- hsa-miR-191-3p
- hsa-miR-1910-5p
- hsa-miR-222-3p
- hsa-miR-23a-3p
- hsa-miR-23b-3p
- hsa-miR-27a-3p
- hsa-miR-27b-3p
- hsa-miR-3126-3p
- hsa-miR-3128
- hsa-miR-3198
- hsa-miR-335-3p
- hsa-miR-4294
- hsa-miR-4309
- hsa-miR-516a-3p
- hsa-miR-516b-3p
- hsa-miR-520f-3p
- hsa-miR-532-3p
- hsa-miR-568
- hsa-miR-718
- hsa-miR-9-3p
